# GO0043010 camera type eye development

Organism: Rattus norvegicus
Source: miEAA, miRWalk GO mature

microRNAs (8):
rno-miR-182, rno-miR-30a-5p, rno-miR-124-3p, rno-miR-30c-5p, rno-miR-338-3p, rno-miR-383-5p, rno-miR-190a-5p, rno-miR-96-5p
